Aortopulmonary window
Homo sapiens, Enrichr library Rare Diseases GeneRIF Gene Lists

Set type: genes associated with a disease
Resource: https://www.ncbi.nlm.nih.gov/gene/about-generif

Genes (10):
- NRP1 (neuropilin 1)
- PRDM1 (PR/SET domain 1)
- NKX2-6 (NK2 homeobox 6)
- MTHFR (methylenetetrahydrofolate reductase)
- TBX20 (T-box transcription factor 20)
- ACTA2 (actin alpha 2, smooth muscle)
- PRKD1 (protein kinase D1)
- BMPR2 (bone morphogenetic protein receptor type 2)
- NKX2-5 (NK2 homeobox 5)
- SDHC (succinate dehydrogenase complex subunit C)
